# infraspinatus

Organism: Mus musculus
Source: Alliance of Genome Resources curated wild-type expression
Aspect: anatomical structure

Genes expressed here (2):
- Pygm (muscle glycogen phosphorylase): (TS23, RNA in situ) PMID:21267068
- Tmem14c (transmembrane protein 14C): (TS23, RNA in situ) PMID:21267068

Identifier: EMAPA:18526
Parent terms: is a pectoral girdle and thoracic body wall muscle; is a shoulder muscle
